Gene list: Internal carotid agenesis
Species: Homo sapiens
Database: Enrichr library Rare Diseases AutoRIF Gene Lists
Set type: genes associated with a disease
Resource: https://amp.pharm.mssm.edu/geneshot/

Genes (160):
ACE, ACR, ACTA2, ADA, ADAR, ADM, AFM, AGA, AHSG, AIDA, AIRE, AKR1B1, ANG, ANGPT1, APC, APOB, APP, ARC, ARSA, AVP, BABAM2, BAD, BCL2L1, BCR, BOLL,
BORA, C2, C3, C5, C6, C7, CA2, CAD, CARS1, CASP3, CBS, CCL13, CCL18, CD4, CD40, CD68, CD86, CETP, CFD, CHD7, COIL, COL1A1, COL3A1, COL5A1, COL5A2,
CPD, CRP, CTH, DAO, DBP, DCDC2, DLX5, ECD, EGFR, ELN, ENAM, ENDOV, FAP, FAU, FGD1, FGR, FH, FOXI3, FRS2, GAN, GAST, GCA, GHRH, GPC3, GPT,
HBA1, HESX1, HOXA1, HOXA3, HP, HPCA, ICAM1, IDE, IK, JAG1, KY, L1CAM, LHX4, LMNA, LOX, LRP6, MAL, MALL, MCC, MIP, MMD, MMP2, MMP9, MOS, MPG,
MRAS, MTHFR, MTR, MVD, NCAM1, NF1, NMS, NOTO, NSF, NTS, OLR1, OTX2, PAM, PCSK9, PDF, PGP, PIGA, PIP, PKD2, PNPLA3, POLE, POMC, PON1, POU1F1, PRKN,
PTH, PTS, RAN, RASA1, REN, RHO, RIOX2, RNF213, RPE, SACS, SARAF, SCD, SELL, SHOC2, SLC2A4, SLC7A7, SMAD2, SMAD3, SP4, SRI, SRM, STRAP, TAT, TBX1, TG,
TGFBR2, TIMP1, TIMP2, TNF, TP53, TRH, TTPA, VIP, VWF, ZAN
